Organism: Mus musculus
Source: Gene Ontology annotations
Aspect: biological process
Evidence codes: IBA biological aspect of ancestor; IEA electronic annotation; ISO sequence orthology; ISS sequence or structural similarity

Genes annotated directly (1):
- Slc33a1 (solute carrier family 33 (acetyl-CoA transporter), member 1): involved in, IEA; ISS; IBA; ISO

GO term: acetyl-CoA transmembrane transport
The process in which acetyl-CoA is transported across a membrane. Acetyl-CoA is a derivative of coenzyme A in which the sulfhydryl group is acetylated; it is a metabolite derived from several pathways (e.g. glycolysis, fatty acid oxidation, amino-acid catabolism) and is further metabolized by the tricarboxylic acid cycle. It is a key intermediate in lipid and terpenoid biosynthesis.
Identifier: GO:0035348
Synonyms: acetyl-CoA membrane transport
Parent terms: is a acetyl-CoA transport; is a purine-containing compound transmembrane transport
